RNA polymerase III complex
Canis lupus familiaris, Gene Ontology annotations

RNA polymerase III, one of three nuclear DNA-directed RNA polymerases found in all eukaryotes, is a multisubunit complex; typically it produces 5S rRNA, tRNAs and some of the small nuclear RNAs. Two large subunits comprise the most conserved portion including the catalytic site and share similarity with other eukaryotic and bacterial multisubunit RNA polymerases. The remainder of the complex is composed of smaller subunits (generally ten or more), some of which are also found in RNA polymerase I and others of which are also found in RNA polymerases I and II. Although the core is competent to mediate ribonucleic acid synthesis, it requires additional factors to select the appropriate template.

Identifier: GO:0005666
Synonyms: DNA-directed RNA polymerase III complex
Parent terms: is a DNA-directed RNA polymerase complex; is a nuclear protein-containing complex
Aspect: cellular component
Evidence codes: IBA biological aspect of ancestor; IEA electronic annotation

Genes annotated directly (5):
- CRCP (CGRP receptor component): part of, IEA; IBA
- POLR3C (RNA polymerase III subunit C): part of, IEA; IBA
- POLR3D (RNA polymerase III subunit D): part of, IEA; IBA
- POLR3F (RNA polymerase III subunit F): part of, IEA
- POLR3H (RNA polymerase III subunit H): part of, IEA

Genes annotated directly: part of, IBA; IEA (15):
A0A8I3S6K2 POLR3K POLR3A POLR3E POLR2H POLR2L POLR3B A0A8I3Q7Q0 LOC119872826 A0A8I3S587 A0A8I3MSU0 POLR3GL POLR3G POLR2E POLR1C
